# LINC02025

Organism: Homo sapiens
Source: Enrichr library lncHUB lncRNA Co-Expression
Set type: genes whose expression correlates most with the named gene across public RNA-seq samples
Resource: https://amp.pharm.mssm.edu/lnchub/

Genes (100):
GSTT4 GOLGA6C HDGFL1 SPATA4 C10orf67 OR2B3 GOLGA6D OR9Q1 OR2AT4 CRX OR5AP2 NANOS3 GALNTL5 LIM2 GOLGA8F DAND5 EXD1 EVA1B TULP2 PPP5D1P NCR1 TRIML2 MSANTD1 P2RY11 DAOA
SHOX TEX54 CBLL2 C19orf85 CYLC2 TMEM225 UTF1 FAM221B OR10K1 SLC35G5 SLC35G3 PCDHB1 KHDC3L VENTX PRSS37 STPG2 PRR22 SLC35G4 KLHL10 GLT6D1 GJD4 ZNF625 GOLGA8G OXT PPM1N
DKKL1 CST8 GOLGA6B LYPD4 OR5W2 OR6S1 DEFB118 TEX51 NEK5 POU5F1B FGF23 TRIM64C GOLGA6A KANK3 SEC14L3 TRIM75 MIP KIR3DX1 LENG9 LRRC69 ZAN OR5A1 GOLGA6L2 TAAR5 DEFB123
SLC19A4P OR4K2 RPL10L CD160 DEPDC4 NFILZ SEPTIN12 SPEM2 MIIP PTH2 SPATA3 RBMX2 LENG1 IL23R TBPL2 SKIDA1 KCNJ14 DEFB105A ASB18 UBE3D SPAM1 CATSPER4 TMEM271 NTMT2 PROP1
